Organism: Canis lupus familiaris
Source: Gene Ontology annotations
Aspect: biological process
Evidence codes: IEA electronic annotation

Genes annotated directly (2):
- ATG5 (autophagy related 5): involved in, IEA
- TMEM230 (transmembrane protein 230): involved in, IEA

Further genes annotated to more specific terms (34):
- TRIM46 (tripartite motif containing 46)
- AP3S2 (adaptor related protein complex 3 subunit sigma 2)
- ARMCX1 (armadillo repeat containing X-linked 1)
- TRAK1 (trafficking kinesin protein 1)
- BLOC1S4 (biogenesis of lysosomal organelles complex 1 subunit 4)
- DYNC1H1 (dynein cytoplasmic 1 heavy chain 1)
- HSPB1 (heat shock protein family B (small) member 1)
- SYBU (syntabulin)
- NEFL (neurofilament light chain)
- BLOC1S2 (biogenesis of lysosomal organelles complex 1 subunit 2)
- AP3M1 (adaptor related protein complex 3 subunit mu 1)
- HIF1A (hypoxia inducible factor 1 subunit alpha)
- HSBP1 (heat shock factor binding protein 1)
- ARMCX2 (armadillo repeat containing X-linked 2)
- AP3S1 (adaptor related protein complex 3 subunit sigma 1)
- HAP1 (huntingtin associated protein 1)
- ARMCX3 (armadillo repeat containing X-linked 3)
- TMEM108 (transmembrane protein 108)
- BLOC1S3 (biogenesis of lysosomal organelles complex 1 subunit 3)
- ARL8B (ADP ribosylation factor like GTPase 8B)
- ACTR10 (actin related protein 10)
- TRAK2 (trafficking kinesin protein 2)
- BLOC1S1 (biogenesis of lysosomal organelles complex 1 subunit 1)
- AP3M2 (adaptor related protein complex 3 subunit mu 2)
- ARL8A (ARF like GTPase 8A)
- KIF5B (kinesin family member 5B)
- ARMC10 (armadillo repeat containing 10)
- MGARP (mitochondria localized glutamic acid rich protein)
- AP3B1 (adaptor related protein complex 3 subunit beta 1)
- ARMCX6 (armadillo repeat containing X-linked 6)
- AP3B2 (adaptor related protein complex 3 subunit beta 2)
- DTNBP1 (dystrobrevin binding protein 1)
- AP3D1 (adaptor related protein complex 3 subunit delta 1)
- HDAC6 (histone deacetylase 6)

GO term: axonal transport
The directed movement of organelles or molecules along microtubules in axons.
Identifier: GO:0098930
Synonyms: axon cargo transport; axoplasmic transport
Parent terms: is a axo-dendritic transport
Child terms with annotated genes: anterograde axonal transport (22); retrograde axonal transport (4); axonal transport of mitochondrion (15)
